Lymphatics, Lung
Homo sapiens, singleCellBase

Papers: Single-Cell Transcriptomic Analysis of Human Lung Provides Insights into the Pathobiology of Pulmonary Fibrosis
Tissue: Lung

Markers, PMID 30554520 (1):
PROX1
